Organism: Homo sapiens
Source: Enrichr library BioPlex 2017
Set type: proteins that physically interact with the named protein or belong to its complex
Resource: http://bioplex.hms.harvard.edu/

Genes (14):
- CPNE5 (copine 5)
- ZNF219 (zinc finger protein 219)
- PHF20L1 (PHD finger protein 20 like 1)
- ZNF800 (zinc finger protein 800)
- GATAD2B (GATA zinc finger domain containing 2B)
- TCF19 (transcription factor 19)
- L3MBTL2 (L3MBTL histone methyl-lysine binding protein 2)
- ZBTB46 (zinc finger and BTB domain containing 46)
- RBBP7 (RB binding protein 7, chromatin remodeling factor)
- FAM219A (family with sequence similarity 219 member A)
- ZBED1 (zinc finger BED-type containing 1)
- HDAC1 (histone deacetylase 1)
- TXNIP (thioredoxin interacting protein)
- GATAD2A (GATA zinc finger domain containing 2A)

Gene set: MBD3
